peptidyl-cysteine S-trans-nitrosylation
Xenopus laevis, Gene Ontology annotations

Transfer of a nitric oxide (NO) group from one cysteine residue to another.

Identifier: GO:0035606
Synonyms: cysteine to cysteine nitrosylation; cysteine-to-cysteine transnitrosylation; S-transnitrosylation
Parent terms: is a peptidyl-cysteine S-nitrosylation
Aspect: biological process
Evidence codes: ISS sequence or structural similarity

Genes annotated directly (1):
- gapdh.S (glyceraldehyde-3-phosphate dehydrogenase S homeolog): acts upstream of or within, ISS
